ABalppapppap
Caenorhabditis elegans, Alliance of Genome Resources curated wild-type expression

embryonic cell

Identifier: WBbt:0006254
Parent terms: is a apoptotic cell; is a embryonic cell

Genes expressed here (2):
- egl-18 (Putative transcription factor egl-18): (Nematoda Life Stage, in situ reporter) PMID:11532911
- elt-6 (Transcription factor elt-6): (Nematoda Life Stage, in situ reporter) PMID:11532911
